Gene set: MP:0008011 intestine polyps
Species: Mus musculus
Database: Enrichr library MGI Mammalian Phenotype 2017
Set type: genes associated with a phenotype

Genes (9):
Apc, Cdx2, Mcm2, Ppard, Prkdc, Pten, Smad4, Stk11, THUMPD3-AS1
